Organism: Mus musculus
Source: Alliance of Genome Resources curated wild-type expression
Aspect: anatomical structure

Genes expressed here (2):
- Fgf10 (fibroblast growth factor 10): (TS24, RNA in situ) PMID:27590203
- Fgfr2 (fibroblast growth factor receptor 2): (TS24, RNA in situ) PMID:27590203

Structure: lateral nasal gland 4
Identifier: EMAPA:38104
Parent terms: is a lateral nasal gland
